Organism: Homo sapiens
Source: DISEASES (Jensen lab), knowledge channel; confidence from 1 to 5

Genes annotated directly (3):
- SAA1 (serum amyloid A1): confidence 3, AmyCo | confidence 4, AmyCo
- SAA2 (serum amyloid A2): confidence 3, AmyCo | confidence 4, AmyCo
- TTR (transthyretin): confidence 3, AmyCo

Genes annotated directly: confidence 5, MedlinePlus (87):
- MCF2L (MCF.2 cell line derived transforming sequence like)
- ACVR1 (activin A receptor type 1)
- HLA-A (major histocompatibility complex, class I, A)
- IL17A (interleukin 17A)
- ASPN (asporin)
- SOST (sclerostin)
- SLC11A1 (solute carrier family 11 member 1)
- IL23R (interleukin 23 receptor)
- TAAR1 (trace amine associated receptor 1)
- TRAF3IP2 (TRAF3 interacting protein 2)
- HLA-DRB1 (major histocompatibility complex, class II, DR beta 1)
- RIPK1 (receptor interacting serine/threonine kinase 1)
- IL27 (interleukin 27)
- CD247 (CD247 molecule)
- HLA-B (major histocompatibility complex, class I, B)
- HLA-DQB1 (major histocompatibility complex, class II, DQ beta 1)
- IL6 (interleukin 6)
- ABCG2 (ATP binding cassette subfamily G member 2 (JR blood group))
- TNFRSF11B (TNF receptor superfamily member 11b)
- COL1A1 (collagen type I alpha 1 chain)
- COL11A1 (collagen type XI alpha 1 chain)
- ADA2 (adenosine deaminase 2)
- THBS2 (thrombospondin 2)
- SLC2A9 (solute carrier family 2 member 9)
- CILP (cartilage intermediate layer protein)
- DNASE1 (deoxyribonuclease 1)
- CRP (C-reactive protein)
- IL1R2 (interleukin 1 receptor type 2)
- MMP2 (matrix metallopeptidase 2)
- CARD9 (caspase recruitment domain family member 9)
- ERAP1 (endoplasmic reticulum aminopeptidase 1)
- RUNX1 (RUNX family transcription factor 1)
- CYP27B1 (cytochrome P450 family 27 subfamily B member 1)
- HLA-C (major histocompatibility complex, class I, C)
- PDCD1 (programmed cell death 1)
- ZFP36L1 (ZFP36 like 1 zinc finger CCCH-type)
- PFN1 (profilin 1)
- COL2A1 (collagen type II alpha 1 chain)
- COL9A2 (collagen type IX alpha 2 chain)
- SLC6A4 (solute carrier family 6 member 4)
- CARD14 (caspase recruitment domain family member 14)
- IL2RB (interleukin 2 receptor subunit beta)
- ACAN (aggrecan)
- HLA-DQA1 (major histocompatibility complex, class II, DQ alpha 1)
- STAT3 (signal transducer and activator of transcription 3)
- IL12B (interleukin 12B)
- UBE2L3 (ubiquitin conjugating enzyme E2 L3)
- IL6R (interleukin 6 receptor)
- PTGER4 (prostaglandin E receptor 4)
- IGF1R (insulin like growth factor 1 receptor)
- HLA-G (major histocompatibility complex, class I, G)
- ZNF687 (zinc finger protein 687)
- BANK1 (B cell scaffold protein with ankyrin repeats 1)
- LRP5 (LDL receptor related protein 5)
- PTPN22 (protein tyrosine phosphatase non-receptor type 22)
- HTR2A (5-hydroxytryptamine receptor 2A)
- MMP9 (matrix metallopeptidase 9)
- GDF5 (growth differentiation factor 5)
- TYK2 (tyrosine kinase 2)
- ALDH1A2 (aldehyde dehydrogenase 1 family member A2)
- TNFAIP3 (TNF alpha induced protein 3)
- ERAP2 (endoplasmic reticulum aminopeptidase 2)
- COMT (catechol-O-methyltransferase)
- COL9A3 (collagen type IX alpha 3 chain)
- IL1A (interleukin 1 alpha)
- ADRB2 (adrenoceptor beta 2)
- BLK (BLK proto-oncogene, Src family tyrosine kinase)
- ANKRD55 (ankyrin repeat domain 55)
- DOT1L (DOT1 like histone lysine methyltransferase)
- ADAMTS13 (ADAM metallopeptidase with thrombospondin type 1 motif 13)
- NCF2 (neutrophil cytosolic factor 2)
- HLA-DPB1 (major histocompatibility complex, class II, DP beta 1)
- FAS (Fas cell surface death receptor)
- IL1R1 (interleukin 1 receptor type 1)
- NCOA3 (nuclear receptor coactivator 3)
- PTPN2 (protein tyrosine phosphatase non-receptor type 2)
- LACC1 (laccase domain multifunctional purine nucleosidase 1)
- IL13 (interleukin 13)
- TNF (tumor necrosis factor)
- ASTN2 (astrotactin 2)
- IL2RA (interleukin 2 receptor subunit alpha)
- CCN6 (cellular communication network factor 6)
- SQSTM1 (sequestosome 1)
- TRAF1 (TNF receptor associated factor 1)
- MIF (macrophage migration inhibitory factor)
- TNFRSF11A (TNF receptor superfamily member 11a)
- DNASE1L3 (deoxyribonuclease 1L3)

Genes annotated directly: confidence 5, MedlinePlus | confidence 4, UniProtKB-KW (15):
LTK, TLR5, CR2, TNFSF4, TREX1, ITGAM, EXT1, CTLA4, EXT2, C4A, C4B, STAT4, IRF5, RASGRP1, FCGR2B

Genes annotated directly: confidence 4, UniProtKB-KW (5):
HPRT1, PRPS1, XRCC6, XRCC5, TLR7

Term: ICD10:M
